DisGeNET Gene-Disease Associations
Organism: Homo sapiens
Source: Harmonizome
Gene-disease associations sourced from curated repositories, GWAS catalogues, animal models and the scientific literature

ABL1, CLDN1, CLDN7 (Intraneural Perineurioma)
AGRP, NPVF, NPY, XDH (Food Hoarding)
SLC17A5 (Infantile Free Sialic Acid Storage Disease)
COMT, CYP1A1, NR0B1, SLC26A8 (Primary Spermatogenic Failure)
HMGB1 (Infiltrating Urothelial Carcinoma)
FH (Cutaneous Leiomyosarcoma)
NPM1, RARS1 (Haematopoietic Neoplasms (Excl Leukaemias And Lymphomas))
CANT1, XYLT1 (Desbuquois Dysplasia)
KIR2DS1, KIR3DL2 (Cytomegalovirus Infection Reactivation)
JAG1, TPM1 (Pulmonary Atresia With Intact Ventricular Septum)
DRD3, FUS, TENM4 (Tremor; An unintentional, oscillating to-and-fro muscle movement. (Human Phenotype Ontology, HP_0001337))
HNF1B, TBX18 (Multicystic Renal Dysplasia, Bilateral)
THRB (Pituitary Incidentaloma)
TPO (Neonatal Disorder Of Endocrine System)
ADGRG6, BMP4, PTPN11, RYR1, SOX9, SRA1 (Skeletal Malformation)
SLC35A2 (Transient Nephrotic Syndrome)
ENO1, GAPDH, PTBP2, RCVRN, TULP1 (Cancer-Associated Retinopathy)
LTBP3 (Verloes Bourguignon Syndrome)
CD99, FLI1, FLII (Blastema Predominant Wilms Tumor)
CFC1 (Biliary Atresia With Splenic Malformation Syndrome)
LRMDA, DAG1, KAT6B, OSR1, ZC4H2 (Developmental Failure Of Fusion)
CAT (Acute Ulcer)
IL6, KRAS (Intracranial Arteriovenous Malformation, Ruptured)
F3, MSX1, RAF1, RNASE3, STC1, TNF (Bisphosphonate-Associated Osteonecrosis)
ABCD1, NR0B1 (Hypoadrenocorticism, Familial)
CHRNA4, GLRA1, GPHN, TMTC3 (Nocturnal Epilepsy)
IL17A (Thalamic Infarction)
SLC11A2 (Anemia, Hypochromic Microcytic, With Iron Overload 1)
IL1A, IL1B, PLCG2 (Plcg2-Associated Antibody Deficiency And Immune Dysregulation)
HCRT (Paroxysmal Drowsiness; Attacks of disabling daytime drowsiness and low alertness. (Human Phenotype Ontology, HP_0002330))
